Organism: Homo sapiens
Source: Gene Ontology annotations
Aspect: molecular function
Evidence codes: EXP inferred from experiment; IBA biological aspect of ancestor; IEA electronic annotation; ISS sequence or structural similarity

Genes annotated directly (1):
- RPE65 (retinoid isomerohydrolase RPE65): enables, EXP PMID:29659842; ISS; IBA; IEA

GO term: all-trans-retinyl-ester hydrolase, 11-cis retinol forming activity
Catalysis of the reaction: H2O + all-trans-retinyl ester = 11-cis-retinol + fatty acid.
Identifier: GO:0052885
Parent terms: is a carboxylic ester hydrolase activity
